Inh L5-6 Pvalb Gapdhp60 (id:324)
Homo sapiens, Enrichr library HuBMAP ASCT plus B augmented w RNAseq Coexpression

Set type: marker genes of a cell type
Resource: https://hubmapconsortium.github.io/ccf-asct-reporter/

Genes (103):
- TJP1 (tight junction protein 1)
- PLCB4 (phospholipase C beta 4)
- PDE1A (phosphodiesterase 1A)
- KITLG (KIT ligand)
- FAM13C (family with sequence similarity 13 member C)
- HTRA1 (HtrA serine peptidase 1)
- PRKG1 (protein kinase cGMP-dependent 1)
- MYBPC1 (myosin binding protein C1)
- CTNNA3 (catenin alpha 3)
- AMOTL2 (angiomotin like 2)
- ATP1B1 (ATPase Na+/K+ transporting subunit beta 1)
- HSPA12A (heat shock protein family A (Hsp70) member 12A)
- PCLO (piccolo presynaptic cytomatrix protein)
- STARD13 (StAR related lipid transfer domain containing 13)
- PTPN21 (protein tyrosine phosphatase non-receptor type 21)
- HS6ST3 (heparan sulfate 6-O-sulfotransferase 3)
- CAP2 (cyclase associated actin cytoskeleton regulatory protein 2)
- RASAL2 (RAS protein activator like 2)
- PDZRN3 (PDZ domain containing ring finger 3)
- PRRG1 (proline rich and Gla domain 1)
- CRYAB (crystallin alpha B)
- LIMCH1 (LIM and calponin homology domains 1)
- RANBP3L (RAN binding protein 3 like)
- OSBPL1A (oxysterol binding protein like 1A)
- EGFR (epidermal growth factor receptor)
- KIF1B (kinesin family member 1B)
- CAMSAP2 (calmodulin regulated spectrin associated protein family member 2)
- NKAIN2 (sodium/potassium transporting ATPase interacting 2)
- MARK1 (microtubule affinity regulating kinase 1)
- HMGCLL1 (3-hydroxy-3-methylglutaryl-CoA lyase like 1)
- PCDHB4 (protocadherin beta 4)
- REEP1 (receptor accessory protein 1)
- ATP9A (ATPase phospholipid transporting 9A)
- TTLL7 (tubulin tyrosine ligase like 7)
- ZNF112 (zinc finger protein 112)
- PARD3B (par-3 family cell polarity regulator beta)
- LRP4 (LDL receptor related protein 4)
- ERBB4 (erb-b2 receptor tyrosine kinase 4)
- TGFB2 (transforming growth factor beta 2)
- PPP1R3C (protein phosphatase 1 regulatory subunit 3C)
- SLCO1C1 (solute carrier organic anion transporter family member 1C1)
- ITSN1 (intersectin 1)
- DOCK1 (dedicator of cytokinesis 1)
- DCLK2 (doublecortin like kinase 2)
- TSC22D1 (TSC22 domain family member 1)
- PPFIA2 (PPFI scaffold protein A2)
- TRIM2 (tripartite motif containing 2)
- ENTREP1 (endosomal transmembrane epsin interactor 1)
- SLC25A27 (solute carrier family 25 member 27)
- PALLD (palladin, cytoskeletal associated protein)
- NFIB (nuclear factor I B)
- COL12A1 (collagen type XII alpha 1 chain)
- SEMA3C (semaphorin 3C)
- LIFR (LIF receptor subunit alpha)
- CCDC85A (coiled-coil domain containing 85A)
- TLN2 (talin 2)
- HSPB8 (heat shock protein family B (small) member 8)
- ARNT2 (aryl hydrocarbon receptor nuclear translocator 2)
- ENOX1 (ecto-NOX disulfide-thiol exchanger 1)
- MAP2 (microtubule associated protein 2)
- AQP4 (aquaporin 4)
- DTNA (dystrobrevin alpha)
- MAPK4 (mitogen-activated protein kinase 4)
- GLRB (glycine receptor beta)
- PPP1R9A (protein phosphatase 1 regulatory subunit 9A)
- TMEM47 (transmembrane protein 47)
- UNC13B (unc-13 homolog B)
- CPE (carboxypeptidase E)
- NCKAP1 (NCK associated protein 1)
- COBL (cordon-bleu WH2 repeat protein)
- PLPP3 (phospholipid phosphatase 3)
- SYNM (synemin)
- SPIRE1 (spire type actin nucleation factor 1)
- DST (dystonin)
- THRB (thyroid hormone receptor beta)
- LRP1B (LDL receptor related protein 1B)
- PRICKLE2 (prickle planar cell polarity protein 2)
- LARP6 (La ribonucleoprotein 6, translational regulator)
- KCNIP3 (potassium voltage-gated channel interacting protein 3)
- MPDZ (multiple PDZ domain crumbs cell polarity complex component)
- DCLK1 (doublecortin like kinase 1)
- NUAK1 (NUAK family kinase 1)
- CACNA2D1 (calcium voltage-gated channel auxiliary subunit alpha2delta 1)
- CDC42BPA (CDC42 binding protein kinase alpha)
- ADCY6 (adenylate cyclase 6)
- PPARGC1A (PPARG coactivator 1 alpha)
- STOX2 (storkhead box 2)
- EPB41L1 (erythrocyte membrane protein band 4.1 like 1)
- ARHGEF37 (Rho guanine nucleotide exchange factor 37)
- ANK2 (ankyrin 2)
- PCDH7 (protocadherin 7)
- ENAH (ENAH actin regulator)
- CADPS2 (calcium dependent secretion activator 2)
- PRKAA2 (protein kinase AMP-activated catalytic subunit alpha 2)
- PSD3 (pleckstrin and Sec7 domain containing 3)
- TMEFF2 (transmembrane protein with EGF like and two follistatin like domains 2)
- RBFOX1 (RNA binding fox-1 homolog 1)
- GUCY1A2 (guanylate cyclase 1 soluble subunit alpha 2)
- FIGN (fidgetin, microtubule severing factor)
- SOX9 (SRY-box transcription factor 9)
- GPC5 (glypican 5)
- DDAH1 (dimethylarginine dimethylaminohydrolase 1)
- SASH1 (SAM and SH3 domain containing 1)
